Factor: Irf3 (interferon regulatory factor 3)
Species: Mus musculus
Database: ChIP-Atlas target genes
Method: ChIP-seq peaks within 1 kb of the transcription start site, averaged over public experiments; at most 1,000 genes are listed

Genes ranked by mean peak score (1000):
Oasl1, Gbp7, Cxcl10, Ifih1, Shisa5, Ccl4, Ccl5, Ifit1, Bbc3, Tnfsf13b, Ifit1bl2, Cox17, Anxa7, Tmem229b, Asmt, Isg15, Hcls1, Tmem266, Cnpy3, Wrap53, Trp53, Cfp, Pigv, Ddx60, Cd300lf,
Ifnb1, Mx2, Sppl2a, Nlrp1b, Dcaf1, Oasl2, Ppp1r15a, Plekha4, Aoah, Slc15a3, Ube2f, Pgam1, Herc6, Chrdl2, Itgax, Mettl25b, Isg20l2, Plpp1, Rtp4, Cox18, Dpep2, Psap, Mtmr14, Trim30c, Skap2,
Cenpm, Selenow, Ankrd37, Elmod2, Gns, Ube2l6, Marchf1, Tapbp, Gypc, Sp110, Tlx1, Or10aa1, Lcp2, Stat2, Popdc2, Unc93b1, Atm, P4ha1, Slc6a12, Phf11b, Cd53, Polr2g, Tmcc3, Zup1, Zbp1,
Bank1, Rnd3, Clec4a1, Apba1, Mical1, Ptk2, Il6, Slc4a4, Clec12a, Cxcl9, Nlrp3, Fam53c, Casp2, Trim26, Nsd3, Dhrs9, Filip1l, Ifi207, Tmem219, Ifi204, Zc3hav1, Gas2l3, Bcdin3d, Anks1, Cd40,
Glt28d2, Erlin2, Haao, Smpdl3a, Ccl12, Abtb3, Ifnlr1, Ifi205, Gm5347, Tlr4, Cfh, Vmn2r4, Tlr11, Kdm3a, Dennd4b, Ifi211, H4c14, Gbp3, Ikbip, Apaf1, Rhobtb1, Pde1b, Xrcc5, Rbms2, Adgre5,
Uckl1, Tmem150b, Tnf, Ints14, Arhgap17, Golim4, Gbp5, Ptprc, Syce1l, Mapre2, Pik3cd, Pgap6, Samd9l, Hnrnpul1, Foxp1, Spata2, Rnf114, H2-T24, Seh1l, Pgk1, Tlr3, Fhip1b, Ccl3, Eppk1, Rab43,
Vat1, Sgk2, Atf4, Alkbh5, Ifit1bl1, Phf11a, Zfp945, Btbd2, LOC666331, Denr, Ehd1, Lpxn, Kmo, Phf11d, Zc3h7a, Hivep1, Sulf2, Pilrb1, Metrnl, Ccnl1, Smim14, Calm1, Mul1, Usp18, Nono,
Jdp2, Polg, Slc2a6, Trim12a, Slc11a1, Ms4a7, Klk1b11, Fam162a, Mix23, Atp2a2, BC035044, Zfp91, Enthd1, Atxn7l1, Gemin7, Mlkl, Irf2, Slc26a11, Sgsh, Nutf2, Mthfsl, Zfp658, Sp140, Erich1, Siglecf,
Vrk1, Actr3, Vipas39, Lilrb4a, Ticam1, Cyrib, Ly9, Nabp1, Parp11, Pilra, Usp19, Ciita, Itpripl1, Rchy1, Sh2b3, Oas3, Fcrl1, C1qa, Klrb1b, Itgb7, Slc14a1, Ccl22, Ifitm3, Il27, Pdlim3,
Lilrb4b, Wdfy3, Rap1b, Ifna14, Mx1, H4c3, Kbtbd7, Tatdn2, Slfn5, Malt1, Znhit6, Zfp740, Cxcl2, Icam1, Peli1, Arid5a, Acot7, P2ry14, Arhgap25, Rhoh, Runx1, Ubxn6, Hdgfl2, Nkain3, Pcna,
Sbds, Fig4, Gabpb2, Gm7592, Ap1s3, Actr2, Ece1, Cd14, Omp, Rsad2, Rnase6, Pfkl, Rps29, Fam219a, Dnai1, Eno1, Hspa5, Fbxl20, Taf13, Mthfs, Lair1, H4c9, Tgif1, Esyt3, Dagla,
Tpi1, Pim1, Ddx5, Cep95, Vav3, Cited2, Slamf8, H4c11, Rasa4, Gm38510, Niban3, Sri, Gm5431, Cebpg, Fam222b, Raly, Cln3, Apobr, 9930111J21Rik2, H4c4, Cutc, Cox15, Pomp, Polr2a, Arhgap30,
Polm, Rac2, Sfi1, Sh3tc1, 9930111J21Rik1, Kbtbd2, Gosr2, Tasl2, Mef2c, Marchf5, Cpeb3, Armc8, Ogfr, Dmpk, Nr3c1, Arhgap22, Sucnr1, Slc39a1, Rab8b, Nampt, Gcnt2, Art3, Il18, Bco2, Usf1,
Tnfaip3, Ranbp2, H4c17, H4c18, Kynu, Isy1, Stat1, Ido1, E2f8, Tank, Syk, Fhit, Zfp719, Fblim1, Cfap126, Zeb2, Cmas, Mtmr2, Bbs12, Plek, Pan2, Htr7, Mogat2, Tagap, Trim5,
Taf5, Sema4d, Agrn, Map3k8, Prdx1, Washc4, Trim35, Rel, Polg2, Ociad1, Tspan8, Ppm1m, Mob3b, Mbtd1, Col6a5, Lipe, Cxcl3, C1qc, Synj1, Klk1b16, Sod2, Lcp1, Gpr68, Shtn1, Tlr6,
Tnfaip8l3, Ldha, Ripk2, Slc3a2, Atp6v0a1, Bcl2a1d, Cmpk2, Puf60, Nfkbiz, Ciz1, Tm2d2, Dusp2, Cybb, D16Ertd472e, Tlr5, Trib1, Cers6, Atad2b, Irf5, Isg20, Pbld2, Hnrnph3, Gpbp1, Slc39a13, Or7e176,
Slc2a1, Cdt1, Ccnd3, Trex1, Fndc7, Ctsc, Ube2d3, Slc30a5, Nfkbia, Dock10, Zfp36, Pde4b, Rbpj, Junb, Fus, Ncf4, Lat2, H4c8, Ccdc71l, Gje1, Bcl2a1c, Lims1, Rab11fip1, Trim25, Krtap5-25,
Rps20, Clec2d, Ppfibp2, Rbm43, Ptpro, Pitrm1, Etv6, Rin3, Crebzf, Bltp1, Spaca9, Pdk1, Epsti1, Fcgr3, Cd52, Manbal, Rgl2, Cst3, Srsf7, Neurl3, Lrrk2, Ccr1, P2ry13, Or5v1, Gramd1b,
Cwc25, Clec2f, Pcif1, Il15, Cyp27a1, Sh3bp4, Rasgef1b, Hk1, Wfdc17, Spryd7, Sh3glb1, Zfp800, Spag9, Mill2, U2af2, Tor1aip2, Tor1aip1, Fam43a, Trim56, Smpd3, Adam9, Fth1, Chmp4b, Comt, Mcl1,
Pik3cg, Tsn, Lpin2, Grk3, Ninj1, H4c1, Bcl2a1b, Adgre1, H4c6, H4c2, Gpr31b, Mpeg1, Stx16, Ifit3b, Cd274, 1700030J22Rik, Chid1, Spty2d1, Pla2g4a, Cmtm6, Ldlr, Wdr38, Ino80, Itprid2, Or10aa3,
Plin2, Slfn2, Acod1, Calcrl, Psmb10, H4c12, P2rx4, 9130008F23Rik, Perm1, Fcgr4, Atr, 1700065D16Rik, Nfkb2, Rbm47, Myo18a, Fem1b, Oas1c, Oas1b, Cmtm7, Tmbim6, Sft2d2, Ccdc134, Egr2, H3f3b, Tlr9,
Tmod3, Lgi4, Atp8a1, Tmt1a, Snx10, Phkb, Itfg1, Tcirg1, Mif, Galnt6, Cd8a, Psmb2, Lnpep, Higd1a, Ebi3, Tssk6, Ndufa13, Casp8, Hjurp, A730008H23Rik, Bmyc, Socs1, Rbks, Babam2, Dhx58,
Rnf135, Ascc3, Cks2, Tiparp, Insig1, Batf2, Max, H2-Q8, H2-Q6, Brd2, Gpr19, Pik3ap1, Fyco1, Braf, Mt1, Furin, Spop, Stx11, Oas1a, Itm2b, Il10ra, Sspn, Sh3bgrl2, Maff, Irgm1,
Top3a, Smcr8, Slc17a8, Kctd12, Spire2, Cd300a, Hemk2, Zfp472, Uba7, Tnfrsf1b, Serp1, Eif2a, Abca3, Abca17, Muc21, Rela, Amn1, Wrnip1, Polr2m, Ier2, Irf9, Daxx, Elf1, Aftph, Ms4a12,
Ltv1, Cdk12, Wdfy4, Tax1bp1, 9430069I07Rik, Rnf139, Mab21l3, H2-K1, Macir, Cyp4v3, Mef2a, Zbtb2, Rgl1, Lin54, Gadd45b, Arpc5, Dennd1b, Zfx, Rtn4, Riok2, Ifi47, Gapdh, Sh2d1b1, Picalm, Rgs14,
Por, Icam4, Nlrp1a, Tubb2a, Nckap1l, Ppp1r11, BC147527, Ago3, Irf1, Oas1g, Bcl2a1a, Nup54, Fdft1, Astl, Cd44, Ccdc107, Calhm6, Setd5, Rigi, Zbtb5, Ebpl, Cytip, Bfar, Samhd1, Mib1,
Trappc14, Slc9a1, Msh6, Ddr1, Nsun3, Birc3, Top3b, Rarb, Fcgr1, Cs, Tmem106a, C3ar1, P2ry6, Ndufb1, Cpsf2, Pgghg, Znfx1, Zzz3, Dusp1, Ascc1, Anapc16, Med4, Hk2, Lasp1, Cyth1,
Ywhag, Lgals8, Tubb6, Trim14, Ear3, Ear12, Wdr25, Wars1, Txndc11, Nit2, Gtf2a1, Rhob, Otub1, Fnbp1, Rpl3, Pnp, Jpt1, Ntn4, Flt4, Dennd4a, Cltc, Atp6v1e1, Scfd2, Gvin1, Gvin2,
Syvn1, Srsf10, H2-L, H2-D1, Dynlt2a2, Dynlt2a3, Asph, Spi1, Noc2l, Mthfd2, Agmo, Havcr1, Pira2, Hmgcr, BC029722, Nfkbie, Gna13, Tcte3, Frmd4b, H3c15, H3c14, H2ac19, H2ac18, Ifitm6, Zfyve1,
Vps54, Srebf2, Rpl18a, Med7, H2-T10, Smg5, Gosr1, Kidins220, Epn1, Cdkn1a, Bst2, Zfp541, Itpr1, Gtf2b, Zfp280d, Soat2, Slc31a1, Fkbp15, Dram1, Zmym6, Pdcd6ip, Elk4, Hapstr1, Ddx59, H2bc4,
H2ac6, Clec4a2, Ifit3, Fsbp, Mat2a, Cox5a, Dglucy, Arl6ip1, Tes, Dek, Clic4, Cd47, Plag1, H2-Q9, H2-Q7, Slfn3, Lancl2, Atf3, Irak2, Nmt1, Orai2, Got1, Cpd, Clp1, Dram2,
Cept1, Psma2, Pik3r1, Mrpl32, Psen1, Eef1a1, Drap1, AI837181, Plk2, Ndfip1, Plekhn1, Cmtr1, Asap1, Zfp287, Epc1, Socs3, Slc35b2, Arih1, Timmdc1, Mga, Bsg, Xaf1, Wasf2, Snx2, P4hb,
Amdhd2, Il3ra, Traf3ip3, Taok2, Ptpn2, Anp32e, Crybb1, Cfap92, Gbp2, Nfu1, Ctss, Zfp654, Mfsd1, Cggbp1, Rplp1, Ccdc50, Rsrp1, Hif1a, Fcrlb, Milr1, Ifi203, Bclaf1, Trim44, Tnfsf15, Rsph3a,
Txn1, Ttc7, Ubb, Isoc1, Cd69, Rap2b, Inka1, Tap1, Psmb9, Fzd7, Chst15, Lrrc63, Cflar, Cebpd, Pirb, Tmem140, Bmf, Wbp4, Slc31a2, Gatb, Chmp2a, Tmem65, Havcr2, Gpd2, Cep350,
Pira1, Phip, Sp1, Cul1, Actb, Slfn10, Qki, Crem, Klrk1, Ccnt2, Skil, Pml, Ptpn22, Krcc1, Arf4, Samsn1, Bcl10, Zfand5, Cpeb2, Apbb1ip, Ralb, Kdm4b, Hps5, Gtf2h1, Clec4b1,
Dnaja2, Acox3, Parp2, Ifi209, Themis2, Ptp4a2, Mylip, Pim3, Nfyc, S100a3, Parvg, Itpkc, Rnf19a, Tent4a, Rab32, Ermardl2, Spp1, Gclm, Cd164, Yes1, Cxcr3, Sav1, Card6, Zbtb21, Thap4,
Atg4b, Trmt112, Prdx5, Parp10, Mgat1, Slfn8, Selenok, Atp13a1, Adra1a, Dusp3, Jak2, Ifnl2, S100a10, Isca1, H2bc8, H2ac8, Srsf5, Eef2, Ddx52, Wdr86, Tmem222, Slf2, Pdlim5, Dbnl, C5ar1,
Amz2, Timd2, Asah1, Susd6, Slamf9, Igtp, Ier5, Cox20, Ubc, Cd37, Zfp62, Srsf2, Sertad1, Pi4k2a, Mfsd11, B2m, Dpp6, Vcpip1, Cipc, Fubp1, Dnajb4, Tut7, Nr1d1, Wdr36, Serpina3g,
Serpina3f, Csf2rb, Irak3, Mtf2, M6pr, Ankfy1, Zcchc2, Slco2b1, Ptafr, Zswim6, Sf3b3, Cog4, Adpgk, Tpm4, Matcap1, Tnfsf9, Scimp, Usp42, Mtch2, Hsd17b2, Ermard, Ube2v1, Kif23, Ints13, Fgfr1op2,
Topors, Tzmp1, Prkrip1, Ftl1, Eif4enif1, Tmem185b, Srpra, Foxred1, Tmem184b, G3bp1, Tnni2, Scml4, Lgals9, Ccdc25, Anxa5, 1810062G17Rik, Xrn2, Msra, Eif5a, Jund, Rmi1, Ptprj, Ppp4r3a, Hnrnpk, Ulk2
